mitochondrial complex IV deficiency nuclear type 18
Danio rerio, Alliance of Genome Resources disease annotations

A COX deficiency, benign infantile mitochondrial myopathy that has material basis in homozygous or compound heterozygous mutation in the COX6A2 gene on chromosome 16p11.2.

Identifier: DOID:0070503
Synonyms: COX6A2-related condition; MC4DN18
Parent terms: is a autosomal recessive disease; is a COX deficiency, benign infantile mitochondrial myopathy
Evidence codes: IEA electronic annotation

Associated genes (2):
- cox6a1 (cytochrome c oxidase subunit 6A1): implicated via orthology, IEA based on COX6A2 (Hsa)
- cox6a2 (cytochrome c oxidase subunit 6A2): implicated via orthology, IEA based on COX6A2 (Hsa)
